Organism: Sus scrofa
Source: Gene Ontology annotations
Aspect: molecular function
Evidence codes: IBA biological aspect of ancestor; IEA electronic annotation

Genes annotated directly (1):
- GPIHBP1 (glycosylphosphatidylinositol anchored high density lipoprotein binding protein 1): enables, IBA; IEA

GO term: chylomicron binding
Binding to a chylomicron, a large lipoprotein particle (diameter 75-1200 nm) composed of a central core of triglycerides and cholesterol surrounded by a protein-phospholipid coating. The proteins include one molecule of apolipoprotein B-48 and may include a variety of apolipoproteins, including APOAs, APOCs and APOE.
Identifier: GO:0035478
Parent terms: is a lipoprotein particle binding
